Gene list: GOMF_SATELLITE_DNA_BINDING
Species: Homo sapiens
Database: MSigDB 2026.2.Hs, GO molecular function
Description: satellite DNA binding
Exact source: GO:0003696

Members (5):
MLH3, MBD4, MBD2, CFDP1, CENPB
